Kinase: TNNI3K (TNNI3 interacting kinase)
Species: Homo sapiens
Database: KEA3, Cheng.PPI library
Content: binding partners compiled by Cheng and colleagues

Interacting proteins (7):
- ACTA1 (actin alpha 1, skeletal muscle)
- ACTC1 (actin alpha cardiac muscle 1)
- AIP (AHR interacting HSP90 co-chaperone)
- FABP3 (fatty acid binding protein 3)
- HADHB (hydroxyacyl-CoA dehydrogenase trifunctional multienzyme complex subunit beta)
- MYBPC3 (myosin binding protein C3)
- TNNI3 (troponin I3, cardiac type)
